# Yaba monkey tumor virus dUTPase

Organism: Homo sapiens
Source: Enrichr library Virus-Host PPI P-HIPSTer 2020
Set type: human proteins that interact, or are predicted to interact, with a virus or viral protein
Resource: http://phipster.org/

Genes (23):
ERVK-9, SFN, BRCA1, VCAM1, YWHAG, YWHAE, FN1, SQSTM1, LILRB1, YWHAB, YWHAQ, GRB2, ITGA4, DUT, EP300, SRC, NPM1, SUMO2, YWHAZ, TP53, STAT3, STAT1, YWHAH
